DisGeNET Gene-Disease Associations
Organism: Homo sapiens
Source: Harmonizome
Gene-disease associations sourced from curated repositories, GWAS catalogues, animal models and the scientific literature

## Subclinical Seizure
Genes: KCNT1, LGI1

## Shell Teeth
A type of dental dysplasia occurring in dentinogenesis imperfecta in which the pulp chambers are enlarged and there is a reduced amount of coronal dentin. (Human Phenotype Ontology, HP_0000694)
Genes: AMELY, DSPP, ENAM, MMP20, WDR72

## Muscle Amp Deaminase Deficiency
Genes: AMPD1, AMPD3, APRT, MFAP1

## Acromelic Frontonasal Dysplasia
Genes: ZSWIM6

## Spondyloenchondrodysplasia With Immune Dysregulation
Genes: ACP5, GH1, ZNF627

## Carbonic Anhydrase Defciency
Genes: CA1, CA5A

## Hemangioma, Capillary Infantile
Genes: ANTXR1, FLT4, KDR, MYH9, SLC39A14, TIMP1

## Rapidly Progressive Osteoarthritis
Genes: NGF

## Thymic Alymphoplasia
Genes: IL15, IL2, IL21, IL2RG, IL9R

## Abdominal Compartment Syndrome
Genes: CXCL8, NEO1

## North American Indian Childhood Cirrhosis
Genes: CLDN1, EMG1, NOL11, UTP14A, UTP4

## Cancer Of Lip
Genes: BCL2, MSN, NGFR, PDPN, TP53

## Mesenchymoma
Genes: MDM2

## Subacute Cutaneous Lupus
Genes: EGFR, RO60, TNF, TRIM21

## Idiopathic Hyperprolactinemia
Genes: PRL

## Punctate Vertebral Calcifications
The presence of punctiform calcification of the bone of the vertebral bodies. (Human Phenotype Ontology, HP_0008420)
Genes: EBP, LBR

## Macular Dystrophy, Butterfly-Shaped Pigmentary, 2
Genes: CTNNA1, MAPKAPK3, PRPH2

## Necrotic Tumor
Genes: NHS

## Hypertrophic Osteoarthropathy
Genes: DPEP1, HPGD, SLCO2A1

## 2P21 Microdeletion Syndrome Without Cystinuria
Genes: CAMKMT, PREPL

## Antral Ulcer
Genes: PGC

## Polyhydramnios, Megalencephaly, And Symptomatic Epilepsy
Genes: STRADA

## Abdominal Cocoon
Genes: SMUG1

## Familial Thrombotic Thrombocytopenic Purpura
Genes: ADAMTS13, CFH, F3, TFPI, THBD

## Anti-Pit-1 Antibody Syndrome
Genes: POU1F1, SIAE, SLC20A1

## Curly Hair-Ankyloblepharon-Nail Dysplasia Syndrome
Genes: RIPK4

## Congenital Defect Of Skull And Scalp
Genes: ARHGAP31, DLL4, DOCK6, EOGT, NOTCH1, RBPJ

## Ectopic Gastric Tissue
Genes: GNAS, KRAS, P4HB, RFX6

## Total Intestinal Aganglionosis
Genes: EDNRB, RET

## Fibrosis Of Extraocular Muscles
Genes: COL25A1, KIF21A, PHOX2A, SSPN, TUBB3

